Set: Anterior cingulate area, dorsal part
Species: Mus musculus
Database: Enrichr library Allen Brain Atlas
Set type: genes expressed above or below the brain average in a brain structure
Resource: http://www.brain-map.org/

Up-regulated or higher (301):
Aatf, Abhd14a, Acmsd, Actr8, Adgrf1, Adra1d, Afap1l1, Afg2a, Aldh1a3, Ankrd27, Ankrd39, Anks6, Armc1, Atg9b, Atl1, Atoh8, Atp6v0c, B3galt1, Bak1, Bank1, Bbs1, Blvrb, Bpifa2, Brd1, Bsdc1,
Btn2a2, C15ORF39, C19ORF57, C1ORF52, C4ORF46, C9ORF131, C9ORF41, Camk1g, Capn5, Casc3, Ccdc125, Cd2ap, Cd3g, Cd72, Cdh11, CDK11A, Cdk13, Cdk2ap2, Cfp, Chd1, Chd1l, Chit1, Chsy3, Cldn2, CLEC18B,
Cnot8, Cog3, Copz1, Cox18, Creg2, Crkl, Csmd1, Csn2, Csrnp3, Ctdp1, CXORF65, CXORF66, Cyb5r4, Cyp17a1, Cyp24a1, CYP2C9, Dcstamp, Ddit3, Ddx3y, Decr2, Dedd, Dhx16, Dnajc21, Doc2a, Dusp6,
Dusp7, Dym, Dyrk2, Ebi3, Egfl7, Eif2b5, Eif2s1, Eif2s2, Elp1, Ephb6, Epor, Fabp3, Fam117b, Fbxl12, Fbxo11, Fcer1a, Fermt2, Foxd4, Frmpd4, Fry, Fubp3, Fut4, Gata1, Gfra2, Gipc1,
Gk5, Gnl1, Gnl2, Gpat4, Gpr19, Grk6, Grm3, Gspt2, H2ac15, Heg1, Hephl1, Higd1c, Hip1r, Hivep1, Hkdc1, Hoxb6, Hpgd, Hspbp1, Htatip2, Hycc2, Ifrd1, Ikzf3, Ing2, Ipo5, Kcnb2,
Kcng2, Kcnn4, Kdm4d, Keap1, KIAA1549L, KIAA2026, Kif21b, Kiss1r, Lactb2, Ldb2, LOC101929327, Lrrk1, Lsm11, Ltk, Ly6d, Ly9, Maf1, Mbip, Mcph1, Meis3, Mif4gd, Mkrn3, Mmrn1, Mphosph10, Mpzl3,
Mrpl48, Mrps34, Msl3, Mtmr12, Mxd1, Myl4, Mzf1, Ncbp2, Ndst3, Ndufa2, Neu1, Nlgn1, Nlrc3, Nol4, Nos2, Nos3, Nr2c2, Nt5c, Nudt18, Nxph2, Ogfod2, Or1d2, Or2ag1, Or4e2, Or51i2,
Or5i1, Ostm1, Oxa1l, Pa2g4, Pak1ip1, Pax7, Pcdha6, Pheta2, Phf5a, Pik3c2g, Pikfyve, Pir, Piwil2, Pkd2l2, Plpp7, Pm20d2, Pmepa1, Pmpca, Polr3h, Prag1, Prdm15, Prom2, Psapl1, Psmb10, Psmb6,
Ptdss1, Ptger3, Ptpn14, Ptprh, Rab20, Rab33a, Rack1, Ralgapb, Raph1, Rbm45, Rdm1, Rnase9, Rnf114, Rock2, Ros1, Rpap3, Rtl6, Rtn4ip1, S100a6, Sec11a, Sec61a2, Sec61b, Secisbp2, Septin8, Septin9,
Serinc4, Serpina12, Serpinc1, Serpinf2, Sh3yl1, Shisa5, Slc26a3, Slc3a2, Slc61a1, Slc7a1, SLCO6A1, Slfn5, Smc6, Smurf2, Smyd3, Specc1l, Spg7, Spock1, Spred3, Srpx, Ss18, Ssbp3, St3gal5, St6gal2, Strn3,
Susd4, Susd5, Syngr1, Tbk1, Tes, Tesk1, Tfam, Tfr2, Tle2, Tmem121, Tmem240, Tmem63c, Tmem64, Tmem74, Tnfrsf11a, Tnfrsf13c, Tnnc1, Tpd52, Trak2, Trib1, Trim21, Tshr, Tulp3, Ubap2, Ube2d1,
Ube2d3, Ube2e3, Ube2o, Ubtd2, Ulk3, Usp14, Usp32, Usp37, Utp25, Vhl, Vps4b, Wbp2, Wdr45, Wdr48, Wfdc8, Wipf2, Wipi2, Wnk2, Yipf1, Yy1, Zan, Zbtb7b, Zmynd15, ZNF43, ZNF565,
Zpbp

Down-regulated or lower (300):
Abat, Abhd3, Abhd4, Acsbg1, Adcy4, Adi1, Aga, Agpat2, Arhgap22, Arhgap24, Arrdc3, Aspa, Atp13a4, Atp5pf, Axl, Baz2b, Bcl2l12, Bcl7c, Btd, Btla, Btn1a1, C10ORF10, C11ORF53, C14ORF37, C1ORF228,
C3, Ca14, Ca2, Cabp7, Cachd1, Cacng5, Calb2, Calml4, Caps2, Card9, Carhsp1, Carns1, Ccdc137, Cd274, Cd3e, Cdc45, Cdh22, Cdkn2d, Cep350, Ciao1, Cldn11, Clic6, Clrn3, Cmtm5, Cmtm7,
Cnmd, Cnr2, Col9a1, Commd5, Cox10, Cox6b2, Cp, Creb5, Crot, Cryab, Cryba1, Csrp1, Cul7, Cyp27a1, Dach1, Dbi, Dennd1b, Dll1, Dock10, Dpf2, Dpf3, Dpysl4, Drd2, Dtx3l, Ece2,
Ecel1, Edaradd, Elof1, Elovl5, Eml6, Entpd6, Eps15l1, Esyt1, Esyt3, Exosc3, F2r, Fa2h, Fam110c, Fam120b, Fam199x, Fbln1, Fgfr1, Fgfr3, Fgl2, Fkbp14, Fsd1l, Fshb, G3bp1, Galr1, Gatm,
Gdpd2, Gfra1, Gjc3, Glo1, Gltp, Gmps, Gphn, Gpld1, Gpr84, Grb10, Hc, Ppox, Hepacam, HIST1H2BI, Hmg20b, Hook3, Hopx, Hoxc11, Hspb8, Icos, Id4, Ift52, Igf2bp2, Igf2bp3, Ikzf1,
Il6st, Inpp4b, Isl1, Itgb4, Kank4, Kcnj10, Kcnj13, Kcnj16, Kctd5, Kif5b, Kifc1, Klkb1, Lama1, Lck, Lgals8, Lim2, Lmbr1l, Lmo1, LOC100652824, Lrch4, Lrrc1, Lrrc49, Lrsam1, Ltbp3, Gckr,
Mapkap1, Marchf2, Med31, Mettl21a, Mettl22, Mex3a, Mgarp, MGC50722, Mog, Mrgprf, Mrpl39, Mrps12, Mtus1, Myh7, Naaa, Ndrg1, Ndst4, Necab2, Nectin4, Nrf1, Nfkbie, Nipsnap3a, Nrsn2, Nts, Nudt21,
Nxph4, Oprm1, Or51a7, Orc3, Osbpl9, P2rx5, Pacs2, Padi6, Parvg, Pcbd1, Pcdhb16, Pcolce2, Pctp, Peg10, Pkp1, Pla2g7, Plcd4, Plekhb1, Plp1, Pltp, Poc5, Pou2af1, Ppcs, Mbp, Prlr,
Prokr2, Prr5l, Ptafr, Ptgr2, Tns1, Pycr3, Qdpr, Rab27a, Rab30, Rassf9, Rbms3, Rcan3, Rcbtb2, Rec8, Rerg, Ret, Retn, Rgs10, Rgs3, Rhbdf2, Rhog, Ribc1, Rnase4, Rnf170, Rnf185,
Rnpc3, Rpl35a, Rps13, Rps24, S100a16, Sash1, Scara5, Sdc4, Selenop, Sema3b, Sema3f, Sema6a, Sema6d, SERPINB1, Serpinh1, Shkbp1, Slc17a6, Slc22a5, Slc26a6, Slc29a1, Slc34a2, Slc36a4, Slc41a3, Slc44a1, Slc45a3,
Slc4a2, Slc4a4, Slc6a11, Slc6a9, Slc8a3, Slc9a7, Sox10, Sparc, Spon2, Spry1, Stard9, Stat1, Stat5b, Tacr3, Tbrg4, Tead2, Tekt4, Tex101, Tfap4, Th, Timm50, Tmco4, Tmem125, Tmem167, Tmem205,
Tmem207, Tmem63a, Tnfrsf17, Tpp1, Tppp3, Trim59, Tspan2, Tspan4, Tspan9, Ttc12, Ttc39a, Ttll3, Tubb4a, Tulp4, Ube2f, Ublcp1, Usp54, Vwa1, Wdr18, Zbtb20, Zdhhc20, Zfp202, Zfp423, Zfp92, Znhit6
